Disease: developmental and epileptic encephalopathy 7
Species: Xenopus tropicalis
Database: Alliance of Genome Resources disease annotations
Description: A developmental and epileptic encephalopathy characterized by infantile onset of refractory seizures, delayed neurological development, and persistent neurologic abnormalities that has material basis in heterozygous mutation in the KCNQ2 gene on chromosome 20q13.
Identifier: DOID:0080462
Synonyms: DEE7; early infantile epileptic encephalopathy 7; EIEE7; KCNQ2-related epileptic encephalopathy; KCNQ2-related neonatal epileptic encephalopathy
Parent terms: is a early infantile epileptic encephalopathy; is a autosomal dominant disease; is a developmental and epileptic encephalopathy
Evidence codes: IEA electronic annotation

Associated genes (4):
- kcnq2 (potassium channel, voltage gated KQT-like subfamily Q, member 2): implicated via orthology, IEA based on KCNQ (Dme), KCNQ2 (Hsa), Kcnq2 (Mmu)
- kcnq3 (potassium voltage-gated channel subfamily Q member 3): implicated via orthology, IEA based on KCNQ (Dme)
- kcnq4 (potassium channel, voltage gated KQT-like subfamily Q, member 4): implicated via orthology, IEA based on KCNQ (Dme)
- kcnq5 (potassium channel, voltage gated KQT-like subfamily Q, member 5): implicated via orthology, IEA based on KCNQ (Dme)
